# PMC6591244-41598 2019 45665 MOESM4 ESM.xlsx-KEGG Up-regulated genes-Unnamed 8

Organism: Homo sapiens
Source: Enrichr library Rummagene signatures
Set type: gene sets mined from supplementary tables of open-access papers
Resource: https://rummagene.com/

Labelled up (19):
ANGPT4, AURKA, CARS1, CBR3, DLX5, EEF1D, ENO2, EPHB6, GADD45B, GPC3, GPX3, GSN, HSPA1A, JUNB, RAD54L, RASD1, SERPINE1, TNFRSF12A, TNNC1

Study: PMC6591244
